Organism: Homo sapiens
Source: miEAA, GO Annotations indirect mature

microRNAs (117):
- hsa-let-7b-5p
- hsa-miR-106a-5p
- hsa-miR-106b-5p
- hsa-miR-1178-3p
- hsa-miR-1200
- hsa-miR-122-5p
- hsa-miR-1228-3p
- hsa-miR-1273h-5p
- hsa-miR-129-5p
- hsa-miR-142-5p
- hsa-miR-143-3p
- hsa-miR-145-5p
- hsa-miR-15a-5p
- hsa-miR-15b-5p
- hsa-miR-16-5p
- hsa-miR-17-5p
- hsa-miR-183-3p
- hsa-miR-186-5p
- hsa-miR-195-5p
- hsa-miR-20a-5p
- hsa-miR-20b-5p
- hsa-miR-210-5p
- hsa-miR-215-3p
- hsa-miR-2276-5p
- hsa-miR-26b-5p
- hsa-miR-30b-3p
- hsa-miR-30c-1-3p
- hsa-miR-30c-2-3p
- hsa-miR-3187-3p
- hsa-miR-3189-3p
- hsa-miR-3191-5p
- hsa-miR-324-5p
- hsa-miR-326
- hsa-miR-330-3p
- hsa-miR-330-5p
- hsa-miR-340-5p
- hsa-miR-3663-5p
- hsa-miR-3667-5p
- hsa-miR-3672
- hsa-miR-3689a-3p
- hsa-miR-3689b-3p
- hsa-miR-3689c
- hsa-miR-374b-5p
- hsa-miR-377-5p
- hsa-miR-378a-5p
- hsa-miR-3941
- hsa-miR-421
- hsa-miR-4287
- hsa-miR-4435
- hsa-miR-4452
- hsa-miR-4469
- hsa-miR-4476
- hsa-miR-4494
- hsa-miR-4524a-3p
- hsa-miR-4635
- hsa-miR-4639-5p
- hsa-miR-466
- hsa-miR-4672
- hsa-miR-4685-3p
- hsa-miR-4694-3p
- hsa-miR-4701-5p
- hsa-miR-4716-5p
- hsa-miR-4731-3p
- hsa-miR-4749-3p
- hsa-miR-4755-3p
- hsa-miR-4770
- hsa-miR-4781-3p
- hsa-miR-4797-5p
- hsa-miR-4801
- hsa-miR-5007-5p
- hsa-miR-518c-5p
- hsa-miR-519d-3p
- hsa-miR-526b-3p
- hsa-miR-548ao-3p
- hsa-miR-548p
- hsa-miR-548s
- hsa-miR-5581-3p
- hsa-miR-5586-3p
- hsa-miR-5590-3p
- hsa-miR-5693
- hsa-miR-588
- hsa-miR-6086
- hsa-miR-6088
- hsa-miR-6131
- hsa-miR-642a-5p
- hsa-miR-6499-3p
- hsa-miR-6505-5p
- hsa-miR-6507-3p
- hsa-miR-6513-3p
- hsa-miR-655-5p
- hsa-miR-6731-5p
- hsa-miR-6764-3p
- hsa-miR-6773-3p
- hsa-miR-6779-5p
- hsa-miR-6780a-5p
- hsa-miR-6788-3p
- hsa-miR-6788-5p
- hsa-miR-6790-3p
- hsa-miR-6801-3p
- hsa-miR-6807-5p
- hsa-miR-6810-3p
- hsa-miR-6821-3p
- hsa-miR-6824-3p
- hsa-miR-6832-5p
- hsa-miR-6864-3p
- hsa-miR-6867-3p
- hsa-miR-6872-3p
- hsa-miR-6876-5p
- hsa-miR-6878-5p
- hsa-miR-6892-3p
- hsa-miR-7113-3p
- hsa-miR-8055
- hsa-miR-8085
- hsa-miR-887-5p
- hsa-miR-891a-3p
- hsa-miR-92a-3p
- hsa-miR-93-5p

microRNA set: positive regulation of lipophagy (GO:1904504)
